# Persistent hyperplastic primary vitreous ORPHA:91495

Organism: Homo sapiens
Source: Enrichr library Orphanet Augmented 2021
Set type: genes associated with a disease
Resource: http://www.orphadata.org/

Genes (103):
- PTK2 (protein tyrosine kinase 2)
- ENAH (ENAH actin regulator)
- PFN2 (profilin 2)
- SDC3 (syndecan 3)
- MPDZ (multiple PDZ domain crumbs cell polarity complex component)
- EFNB3 (ephrin B3)
- SOX9 (SRY-box transcription factor 9)
- APBB2 (amyloid beta precursor protein binding family B member 2)
- RASSF8 (Ras association domain family member 8)
- NDP (norrin cystine knot growth factor NDP)
- CADPS2 (calcium dependent secretion activator 2)
- MAP1B (microtubule associated protein 1B)
- PTPN21 (protein tyrosine phosphatase non-receptor type 21)
- ADCY6 (adenylate cyclase 6)
- FARP1 (FERM, ARH/RhoGEF and pleckstrin domain protein 1)
- CHST3 (carbohydrate sulfotransferase 3)
- GPRC5B (G protein-coupled receptor class C group 5 member B)
- TRIM2 (tripartite motif containing 2)
- AMOTL2 (angiomotin like 2)
- PARD3B (par-3 family cell polarity regulator beta)
- TMEM47 (transmembrane protein 47)
- GUCY1A2 (guanylate cyclase 1 soluble subunit alpha 2)
- SH3D19 (SH3 domain containing 19)
- KCNIP3 (potassium voltage-gated channel interacting protein 3)
- ANTXR1 (ANTXR cell adhesion molecule 1)
- EML1 (EMAP like 1)
- LAMB2 (laminin subunit beta 2)
- PRRG1 (proline rich and Gla domain 1)
- KITLG (KIT ligand)
- PHLDB1 (pleckstrin homology like domain family B member 1)
- FERMT2 (FERM domain containing kindlin 2)
- TLN2 (talin 2)
- FZD4 (frizzled class receptor 4)
- YAP1 (Yes1 associated transcriptional regulator)
- GPR37 (G protein-coupled receptor 37)
- RBFOX2 (RNA binding fox-1 homolog 2)
- NFIB (nuclear factor I B)
- PSD3 (pleckstrin and Sec7 domain containing 3)
- CACNA2D1 (calcium voltage-gated channel auxiliary subunit alpha2delta 1)
- ALDH7A1 (aldehyde dehydrogenase 7 family member A1)
- FAM13C (family with sequence similarity 13 member C)
- FKBP10 (FKBP prolyl isomerase 10)
- NCKAP1 (NCK associated protein 1)
- LIFR (LIF receptor subunit alpha)
- ID4 (inhibitor of DNA binding 4)
- ADGRL2 (adhesion G protein-coupled receptor L2)
- NOS1AP (nitric oxide synthase 1 adaptor protein)
- MID1 (midline 1)
- LYPD6 (LY6/PLAUR domain containing 6)
- SMARCA1 (SNF2 related chromatin remodeling ATPase 1)
- PARVA (parvin alpha)
- LIMCH1 (LIM and calponin homology domains 1)
- PRKAA2 (protein kinase AMP-activated catalytic subunit alpha 2)
- NAV2 (neuron navigator 2)
- CDC42BPA (CDC42 binding protein kinase alpha)
- EPB41L1 (erythrocyte membrane protein band 4.1 like 1)
- PLS3 (plastin 3)
- LRP4 (LDL receptor related protein 4)
- TEAD1 (TEA domain transcription factor 1)
- OBSL1 (obscurin like cytoskeletal adaptor 1)
- UNC13B (unc-13 homolog B)
- TMEM132A (transmembrane protein 132A)
- GNG12 (G protein subunit gamma 12)
- NR2F2 (nuclear receptor subfamily 2 group F member 2)
- PKDCC (protein kinase domain containing, cytoplasmic)
- SYT7 (synaptotagmin 7)
- HSPB8 (heat shock protein family B (small) member 8)
- DENND2B (DENN domain containing 2B)
- PTPRG (protein tyrosine phosphatase receptor type G)
- HSPA12A (heat shock protein family A (Hsp70) member 12A)
- DOCK1 (dedicator of cytokinesis 1)
- ATOH7 (atonal bHLH transcription factor 7)
- NDRG4 (NDRG family member 4)
- EGFR (epidermal growth factor receptor)
- SHC3 (SHC adaptor protein 3)
- ANK2 (ankyrin 2)
- ARNT2 (aryl hydrocarbon receptor nuclear translocator 2)
- SEZ6L2 (seizure related 6 homolog like 2)
- CAP2 (cyclase associated actin cytoskeleton regulatory protein 2)
- AADAT (aminoadipate aminotransferase)
- SRRM3 (serine/arginine repetitive matrix 3)
- NR2F1 (nuclear receptor subfamily 2 group F member 1)
- DDAH1 (dimethylarginine dimethylaminohydrolase 1)
- PTPRF (protein tyrosine phosphatase receptor type F)
- DIXDC1 (DIX domain containing 1)
- NES (nestin)
- CDR2L (cerebellar degeneration related protein 2 like)
- NUAK1 (NUAK family kinase 1)
- ITSN1 (intersectin 1)
- MEIS3 (Meis homeobox 3)
- LARP6 (La ribonucleoprotein 6, translational regulator)
- FNDC4 (fibronectin type III domain containing 4)
- PLPP3 (phospholipid phosphatase 3)
- LAMB1 (laminin subunit beta 1)
- BCAR1 (BCAR1 scaffold protein, Cas family member)
- TJP1 (tight junction protein 1)
- GLRB (glycine receptor beta)
- DAB2IP (DAB2 interacting protein)
- CPE (carboxypeptidase E)
- FIGN (fidgetin, microtubule severing factor)
- CD276 (CD276 molecule)
- SCARA3 (scavenger receptor class A member 3)
- MAGI1 (membrane associated guanylate kinase, WW and PDZ domain containing 1)
